# barrier septum assembly (GO:0000917)

Organism: Saccharomyces cerevisiae
Source: YeastEnrichr library GO Biological Process 2018
Set type: genes annotated to a Gene Ontology biological process

Genes (10):
BNI4, CDC11, CHS1, CHS2, DBF20, HOF1, MNN10, RGL1, SHS1, SPR28
